EGFR-IN-1 (TFA)
Homo sapiens, Probes & Drugs

Targets (11):
- TXK (TXK tyrosine kinase): biochemical pActivity 6.39
- BLK (BLK proto-oncogene, Src family tyrosine kinase): biochemical pActivity 6.5
- EGFR (epidermal growth factor receptor): covalent; biochemical pActivity 7.53; cellular pActivity 8.05
- JAK3 (Janus kinase 3): biochemical pActivity 7.52
- ERBB4 (erb-b2 receptor tyrosine kinase 4): covalent; biochemical pActivity 6.89
- TTK (TTK protein kinase): biochemical pActivity 7.09
- ERBB2 (erb-b2 receptor tyrosine kinase 2): biochemical pActivity 6.66
- GAK (cyclin G associated kinase): biochemical pActivity 6.37
- JAK1 (Janus kinase 1): biochemical pActivity 5.55
- BTK (Bruton tyrosine kinase): biochemical pActivity 6.54
- ITK (IL2 inducible T cell kinase): biochemical pActivity 6.85
